Organism: Homo sapiens
Source: Harmonizome
Sets of genes/proteins extracted from pathway figures in research publications using optical character recognition, updated for 2024

PMC2867239__F5: DYNC2H1, SAG, SHH, SMO
  The Primary Cilium as a Hedgehog Signal Transduction Machine (Pathway Figure Optical Character Recognition, )
PMC2517590__F2: CDC42, CRKL, CSK, RAC1, RHOA, SRC
  Schematic overview of the integrin signaling (Pathway Figure Optical Character Recognition, )
PMC10570508__F2: E2F1, PIN1, PITX1, SF1, TFDP1
  PITX1 acts as a core gene that regulates the p53 signaling pathway (Pathway Figure Optical Character Recognition, )
PMC10502727__F1: EGFR, MTOR, SMAD3
  Basic research on chordoma (Pathway Figure Optical Character Recognition, )
PMC2224766__F3: CDA, DCK, DCTD
  Proposed metabolic pathway for PSI-6130 (Pathway Figure Optical Character Recognition, )
PMC1681476__F1: EGF, EGFR, GRB2, PDK1, SHE
  An SBGN process diagram (A) and a molecular interaction map (B) of a signaling pathway triggered by ligand binding to EGFR molecules (Pathway Figure Optical Character Recognition, )
PMC10394732__F2: BAX, CDK1, IL7, MYC, SMARCD1, TF
  Mechanisms involved in mutant p53 exerting GOF effects (Pathway Figure Optical Character Recognition, )
PMC2254178__F1: APC, CTNNB1, GSK3B
  Vital Elements of the Wnt-Frizzled Signaling Pathway in the Nervous System (Pathway Figure Optical Character Recognition, )
PMC10540835__F1: IL1B, NLRP3, TH
  Dopaminergic regulation of inflammation and immunity in Parkinson's disease: friend or foe? (Pathway Figure Optical Character Recognition, )
PMC2938833__F3: PFN3, PFN4, VASP, WASF1
  Pfn gene neighborhood and its interacting pathway (Pathway Figure Optical Character Recognition, )
PMC10963904__F2: CIT, GLA, MAL, THRA
  Metabolic map of the l‐methionine synthesis pathway of E (Pathway Figure Optical Character Recognition, )
PMC10889208__F1: APCS, FBN1, FGF7, ITGA8, LRIG1, PDGFRA
  Heterogeneity of the dermal fibroblast population (Pathway Figure Optical Character Recognition, )
PMC10917928__F1: CD14, MYD88, TANK, TLR2, TLR4, TRAF6
  TCM polysaccharides’ role in regulating tumor innate immune response (Pathway Figure Optical Character Recognition, )
PMC11279438__F2: SIRT1, SOD1, SOD2, TNF
  Relationship between oxidative stress and weakness of muscle (Pathway Figure Optical Character Recognition, )
PMC3112285__F2: GRB2, PDK1, PTEN, RHEB, TSC1, TSC2
  Pathway Crosstalk (Pathway Figure Optical Character Recognition, )
PMC1681468__F6: ERBB3, NRG1, NRG2
  Combinations of multiple states of complexes (Pathway Figure Optical Character Recognition, )
PMC10813042__F3: CAT, EGFR, SRC
  Antioxidant mechanism of estrodiol (Pathway Figure Optical Character Recognition, )
PMC155330__F7: ATF2, CDC42, GCK, MSN
  slpr, encoding Drosophila MLK, is the MKKK for the Jun kinase pathway during dorsal closure in the fly (Pathway Figure Optical Character Recognition, )
PMC10674583__F1: CAT, KEAP1, MAF, NQO1
  Nrf2-keap1/ARE signaling pathway (Pathway Figure Optical Character Recognition, )
PMC1280267__F7: CDK5, FYN, GSK3B, NUMB, RHO, SEMA3A
  Model schema for the phosphorylation of CRMP-2 by Rho kinase, Cdk5, and GSK-3B (Pathway Figure Optical Character Recognition, )
PMC2613484__F7: BTLA, LTBR, RELB
  Targeting lymphocyte activation through the lymphotoxin and LIGHT pathways (Pathway Figure Optical Character Recognition, )
PMC10486718__F3: MTOR, MUC1, TF
  Diagram illustrating the androgen-mediated signal transduction via integrins and the resulting biological activities (Pathway Figure Optical Character Recognition, )
PMC1183479__F8: EIF4E, MTOR, TSC1, TSC2
  Activation of protein synthesis in cardiomyocytes by the hypertrophic agent phenylephrine requires the activation of ERK and involves phosphorylation of tuberous sclerosis complex 2 (TSC2) (Pathway Figure Optical Character Recognition, )
PMC2441985__F3: GRB2, IRS1, RASA1, SHC1
  The regulation of the insulin signaling pathway by miRNA cluster mmu-mir-183-96-182 (Pathway Figure Optical Character Recognition, )
PMC10459054__F1: DGCR8, DROSHA, RAN
  Typical pathway of miRNA formation (Pathway Figure Optical Character Recognition, )
PMC10758489__F1: BHMT, MTOR, MTR
  Metabolic reprogramming in the tumor microenvironment: unleashing T cell stemness for enhanced cancer immunotherapy (Pathway Figure Optical Character Recognition, )
PMC2635127__F2: SMAD3, SMAD4, TAB2, TRAF6
  JNK/p38 non-Smad pathway (Pathway Figure Optical Character Recognition, )
PMC11292300__F2: APC, AXIN1, CCND1, CTNNB1, GSK3B, MYC
  WNT signaling pathway in CMTC (Pathway Figure Optical Character Recognition, )
PMC1876696__F1: KLHL27, PC, PEMT, PSD, TG
  Pathways for the synthesis of the major phospholipids in S (Pathway Figure Optical Character Recognition, )
PMC2694616__F1: ATM, JUN, MDM2, MTOR
  Genomic Strategy to Elucidate Modules of Oncogenic Pathway Signaling Networks (Pathway Figure Optical Character Recognition, )

Collection: PFOCR Pathway Figure Associations 2024
